Organism: Macaca mulatta
Source: Gene Ontology annotations
Aspect: biological process
Evidence codes: IEA electronic annotation

Genes annotated directly: involved in, IEA (5):
PTCHD1, OGDH, FOXB1, UQCRQ, CNTNAP2

GO term: thalamus development
The process in which the thalamus changes over time, from its initial formation to its mature state.
Identifier: GO:0021794
Parent terms: is a animal gross anatomical part developmental process; part of diencephalon development
